Organism: Homo sapiens
Source: Probes & Drugs

Targets (4):
- OPRM1 (opioid receptor mu 1): biochemical pActivity 9.22
- OPRK1 (opioid receptor kappa 1): biochemical pActivity 6.6
- OPRL1 (opioid related nociceptin receptor 1): biochemical pActivity 7.7
- OPRD1 (opioid receptor delta 1): biochemical pActivity 7.4

Compound: M3Pr6S
